Organism: Saccharomyces cerevisiae
Source: YeastEnrichr library GO Biological Process 2018
Set type: genes annotated to a Gene Ontology biological process

Genes (25):
NBP35, IBA57, YAH1, NFS1, ISA1, CIA1, ISU1, ISD11, CFD1, SSQ1, ATM1, NFU1, TAH18, BOL1, RNR4, YFH1, PAD1, NAR1, DRE2, GRX5, ISU2, CIA2, ISA2, ACP1, JAC1

Gene list: cofactor biosynthetic process (GO:0051188)
